# negative regulation of adaptive immune memory response

Organism: Macaca mulatta
Source: Gene Ontology annotations
Aspect: biological process
Evidence codes: IEA electronic annotation

Any process that stops, prevents or reduces the frequency, rate or extent of adaptive immune memory response.

Genes annotated directly (2):
- CD160 (CD160 molecule): involved in, IEA
- TNFRSF14 (TNF receptor superfamily member 14): involved in, IEA

Identifier: GO:1905675
Synonyms: down regulation of adaptive immune memory response; down-regulation of adaptive immune memory response; downregulation of adaptive immune memory response
Parent terms: is a negative regulation of adaptive immune response; is a regulation of adaptive immune memory response
Regulates: negatively regulates adaptive immune memory response
